# GOBP_NEGATIVE_REGULATION_OF_MYOTUBE_DIFFERENTIATION

Organism: Homo sapiens
Source: MSigDB 2026.2.Hs, GO biological process

negative regulation of myotube differentiation

Members (13):
- MIR200B (microRNA 200b)
- BHLHA15 (basic helix-loop-helix family member a15)
- NOTCH1 (notch receptor 1)
- CCN3 (cellular communication network factor 3)
- CEACAM5 (CEA cell adhesion molecule 5)
- TMEM119 (transmembrane protein 119)
- HDAC5 (histone deacetylase 5)
- NKX2-5 (NK2 homeobox 5)
- RPL3L (ribosomal protein L3 like)
- BHLHE41 (basic helix-loop-helix family member e41)
- BDNF (brain derived neurotrophic factor)
- XBP1 (X-box binding protein 1)
- HDAC4 (histone deacetylase 4)

Exact source: GO:0010832
